PATZ1 (POZ/BTB and AT hook containing zinc finger 1)
Homo sapiens, ChEA3, ARCHS4 co-expression library

Content: the 300 genes whose expression follows the factor's most closely across public RNA-seq samples

Co-expressed genes (300):
SMARCA4, RCOR2, CBX2, MARCKSL1, SALL2, SOX12, ILF3, TRIM28, MIDN, RCC2, FBXL19, TCF3, PLCG1, PRRC2B, HNRNPA0, SSBP3, LSM14B, CHD4, MTA1, PRR12, HNRNPA1, MAZ, CBX1, KHDRBS1, TEAD2,
UBTF, RPL7A, U2AF2, SMO, TUBB, EEF2, HNRNPL, SMARCD1, PBX2, RNF44, PABPN1, SREBF2, PTOV1, SYNGAP1, EEF1A1, SEPHS1, IGF2BP1, RBM15B, EEF1G, EHMT2, SOX2, LMNB1, FBRSL1, REPIN1, PCGF2,
SMARCC1, ZNF48, PHF21B, RPL13A, LRRN1, DYNLL2, FUS, LLGL1, NACC1, SLC35E2B, WDR82, PRRC2A, TRAF4, MEX3A, ZNF512B, NKAIN1, CECR2, ZNF219, NLGN2, MLLT1, HCFC1, BAG6, UBA1, ZCCHC3, NIPSNAP1,
CPSF1, GOLGA2P7, NT5DC2, EFS, RPS11, SF1, FAM171A2, HNRNPUL1, SSRP1, GIGYF1, PHC1, DPYSL3, AUTS2, ZNF618, JPT2, SFPQ, DDR1, HNRNPAB, MAP6, CPSF7, PLPPR3, PRPF19, TNPO2, BTBD2, HNRNPD,
SCRIB, B4GALNT4, HS6ST1, CACNG4, DTX3, TRIM71, APH1A, LIN28A, GTF2I, NELFB, HNRNPA3, ARVCF, SBK1, ARID1A, H3-3A, DPYSL4, DCAF15, RPS15A, PPDPF, ADGRL1, ATXN7L3, RPL10A, LARP1, VANGL2, PIP4K2B,
UNC119B, LMNB2, SF3A1, STRN4, SAMD1, GNB1, DCAF7, ANP32A, H1-10, RPS10, FBN3, NONO, HDGF, KIF26A, CELSR3, PLXNB1, CCAR2, CACNA1H, ZNF664, ACIN1, RPL6, DAZAP1, NSD2, RPSA, SNRNP200,
RPL30, ZNF768, RPS9, BCL9, WIZ, PIK3R2, RPS24, GPC4, GPC2, ZNF423, GSE1, BAHD1, SEMA6A, XPO1, CDH24, UBQLN4, ZIC5, COL26A1, TSPAN11, CTXN1, KDM1A, AKT1, WDR6, SMARCD2, CSNK1E,
CIC, N4BP3, KPNB1, ZMYM3, CHERP, RPL8, CACNG7, VRTN, GATAD2A, PTMS, TRAF7, VAV2, YWHAE, PARP1, DTX4, TUBB2B, RPS15AP38, RPS17, IGSF3, SNRNP70, INTS1, NOP53, ZNF787, OBSL1, DLG3,
ZNF629, CAD, EIF3C, CDC25A, SETD1B, SOX1, CTBP2, MSI2, CELSR2, CD24, TMPO, GNAS, DNMT3B, DDAH2, LOC102724560, PYGO2, PRKCSH, TIMELESS, PCNX3, RAVER1, DPYSL5, RPS2, SLC25A29, MEN1, PRPF8,
HIP1, NUCKS1, CNIH2, RPL26, KDM3B, PELP1, CARHSP1, SETD1A, RERE, RND2, HNRNPK, DHX9, ZBED4, GRIK5, RING1, PSIP1, ZNF358, PHGDH, GDF11, NINL, MYL12A, ZC3H7B, ACTG1, MDK, ZSCAN10,
RPLP0, ACVR2B, ERF, IGDCC3, MEGF8, KCTD15, NOP9, MYH10, RPS8, SEPTIN9, PCBP2, CHAF1A, CSNK1G2, ATN1, UPF1, PPP1R26, FKBP4, NCAPD2, MEX3D, IRF2BP1, GTF2IP1, UBFD1, PTPRS, PAICS, NSD1,
CNTFR, CARM1, PODXL, RPL4, SMARCB1, SMG5, ERH, SGSM2, GCN1, SINHCAF, ANO8, ZBTB39, NUP210, HNRNPUL2, RPL29, IGLON5, KDM4A, PTPRF, HNRNPU, GSTO1, FAM168B, SOX21, TRRAP, MAML1, DDX42
